impaired febrile response
Mus musculus, Mouse Genome Informatics, Mammalian Phenotype annotations of single-gene genotypes

reduced or absent febrile response to exogenous or endogenous pyrogens

Identifier: MP:0003829
Synonyms: impaired fever response
Parent terms: is a abnormal body temperature homeostasis

Genes whose perturbation gives this phenotype (10):
- Cckbr (cholecystokinin B receptor): Cckbr<tm1Tom>/Cckbr<tm1Tom> PMID:16857893
- Il1b (interleukin 1 beta): Il1b<tm1Lvp>/Il1b<tm1Lvp> PMID:7621081; Il1b<tm1Yiw>/Il1b<tm1Yiw> PMID:9565638
- Il1r1 (interleukin 1 receptor, type I): Il1r1<tm1Roml>/Il1r1<tm1Roml> PMID:9278338
- Il6 (interleukin 6): Il6<tm1Poli>/Il6<tm1Poli> PMID:8551238; Il6<tm1Poli>/Il6<tm1Poli> PMID:9688988
- Ptger1 (prostaglandin E receptor 1 (subtype EP1)): Ptger1<tm1Sna>/Ptger1<tm1Sna> PMID:12837930
- Ptger3 (prostaglandin E receptor 3 (subtype EP3)): Ptger3<tm1Sna>/Ptger3<tm1Sna> PMID:9751056; Ptger3<tm1Sna>/Ptger3<tm1Sna> PMID:12837930; Ptger3<tm1Sna>/Ptger3<tm1Sna> PMID:19940926
- Ptgs2 (prostaglandin-endoperoxide synthase 2): Ptgs2<tm1Unc>/Ptgs2<tm1Unc> PMID:10216176; Ptgs2<tm1Unc>/Ptgs2<+> PMID:10216176; Ptgs2<tm1.1Wls>/Ptgs2<tm1.1Wls> PMID:19758985
- Pzp2 (PZP alpha-2-macroglobulin like 2): Pzp<tm1Vln>/Pzp<tm1Vln> PMID:12069948
- Trpv1 (transient receptor potential cation channel, subfamily V, member 1): Trpv1<tm1Jul>/Trpv1<tm1Jul> PMID:15763167
- Ucp1 (uncoupling protein 1 (mitochondrial, proton carrier)): Ucp1<tm1Kz>/Ucp1<tm1Kz> PMID:33944778
